Organism: Drosophila melanogaster
Source: Gene Ontology annotations
Aspect: molecular function
Evidence codes: ISS sequence or structural similarity

Genes annotated directly (1):
- CG7840 (uncharacterized protein): enables, ISS

GO term: 3-oxo-5-alpha-steroid 4-dehydrogenase (NADP+) activity
Catalysis of the reaction: 3-oxo-5alpha-steroid + NADP+ = a 3-oxo-delta(4)-steroid + H+ + NADPH.
Identifier: GO:0047751
Parent terms: is a 3-oxo-5-alpha-steroid 4-dehydrogenase activity; is a enone reductase activity
